Organism: Arabidopsis thaliana
Source: Gene Ontology annotations
Aspect: biological process
Evidence codes: IMP mutant phenotype

Genes annotated directly (1):
- MIF2 (mini zinc finger 2): acts upstream of or within, IMP PMID:29298836

Further genes annotated to more specific terms (63):
PHV, AT2G16800, OVA6, NAC2, HLL, UCN, MYB56, ERL1, SEP3, ARF2, AT5G10310, OVA4, SEU, SRS, SLK1, ATS, cwINV4, SIZ1, SEP2, NAM, MPK3, SUB, CLL2, ERL2, SAP130b,
APC4, GOA, MGP3, NS1, HEC2, EMB2757, CLL1, SAP130a, AT4G35080, KAN2, OVA1, MPK6, AT3G10910, ERS, AT2G41670, OVA2, AGO9, OVA9, AP2, AGL13, SLK2, KAN, ATHB-15, INO, EMB2771,
OVA5, BEL1, SHP2, PHB, SHP1, CWINV2, TT16, BZR1, SEP1, CHAL, STK, PFS2, DA1

GO term: plant-type ovary development
The process whose specific outcome is the progression of an ovary that produces an ovule over time, from its formation to the mature structure. The ovary is the enlarged basal portion of a carpel and matures into a fruit. An ovule is the multicellular structure that gives rise to and contains the female reproductive cells, and develops into a seed.
Identifier: GO:0035670
Parent terms: is a reproductive structure development; is a plant gross anatomical part developmental process; part of carpel development
Child terms with annotated genes: plant ovule development (62); ovary septum development (1)
